PCBP2
Homo sapiens, miEAA, NPInter mature

microRNAs (88):
- hsa-miR-125b-5p
- hsa-miR-26a-2-3p
- hsa-miR-548c-3p
- hsa-miR-4318
- hsa-miR-302d-3p
- hsa-miR-548f-3p
- hsa-miR-20a-3p
- hsa-miR-145-3p
- hsa-miR-628-3p
- hsa-miR-320a-3p
- hsa-miR-4277
- hsa-miR-518d-3p
- hsa-miR-885-3p
- hsa-miR-186-3p
- hsa-miR-589-3p
- hsa-miR-421
- hsa-miR-378a-3p
- hsa-miR-548a-3p
- hsa-miR-424-3p
- hsa-miR-10a-3p
- hsa-miR-320b
- hsa-miR-600
- hsa-miR-92b-3p
- hsa-miR-146b-3p
- hsa-miR-146a-3p
- hsa-miR-4270
- hsa-miR-206
- hsa-miR-653-5p
- hsa-miR-155-3p
- hsa-miR-488-3p
- hsa-miR-221-3p
- hsa-miR-1915-3p
- hsa-miR-4315
- hsa-miR-425-3p
- hsa-miR-548e-3p
- hsa-miR-3162-5p
- hsa-miR-21-3p
- hsa-miR-615-3p
- hsa-miR-518b
- hsa-miR-3163
- hsa-miR-1-3p
- hsa-miR-489-3p
- hsa-miR-1911-3p
- hsa-miR-554
- hsa-miR-548g-3p
- hsa-miR-505-3p
- hsa-miR-889-3p
- hsa-miR-4282
- hsa-miR-320d
- hsa-miR-323a-3p
- hsa-miR-203a-3p
- hsa-miR-508-3p
- hsa-miR-548d-3p
- hsa-miR-573
- hsa-miR-548x-3p
- hsa-miR-613
- hsa-miR-4262
- hsa-miR-520d-3p
- hsa-miR-99a-3p
- hsa-miR-129-2-3p
- hsa-miR-3148
- hsa-miR-2052
- hsa-miR-518c-3p
- hsa-miR-766-3p
- hsa-miR-450b-3p
- hsa-miR-183-3p
- hsa-miR-4330
- hsa-miR-524-3p
- hsa-miR-513b-5p
- hsa-miR-433-3p
- hsa-miR-302b-3p
- hsa-miR-1200
- hsa-miR-367-3p
- hsa-miR-99b-3p
- hsa-miR-590-3p
- hsa-miR-556-3p
- hsa-miR-34b-3p
- hsa-miR-100-5p
- hsa-miR-320c
- hsa-miR-518a-3p
- hsa-miR-495-3p
- hsa-miR-551b-3p
- hsa-miR-888-3p
- hsa-miR-518f-3p
- hsa-miR-5195-3p
- hsa-miR-26a-1-3p
- hsa-miR-455-3p
- hsa-miR-1910-5p
